Organism: Mus musculus
Source: miEAA, GO Annotations indirect mature

microRNAs (7):
mmu-miR-301b-3p, mmu-miR-137-3p, mmu-miR-214-3p, mmu-miR-26a-5p, mmu-miR-17-5p, mmu-miR-92a-3p, mmu-miR-19b-3p

microRNA set: hepatocyte homeostasis (GO:0036333)
